Organism: Homo sapiens
Source: Human Phenotype Ontology gene annotations

Genes with this phenotype in their diseases (18):
- CCN6 (cellular communication network factor 6): Progressive pseudorheumatoid dysplasia (ORPHA:1159)
- CARD10 (caspase recruitment domain family member 10): immunodeficiency 89 and autoimmunity (OMIM:619632, 1/2)
- FASLG (Fas ligand): Autoimmune lymphoproliferative syndrome (ORPHA:3261, occasional); autoimmune lymphoproliferative syndrome type 1 (OMIM:601859)
- IFNGR1 (interferon gamma receptor 1): immunodeficiency 27A (OMIM:209950)
- FAS (Fas cell surface death receptor): Autoimmune lymphoproliferative syndrome (ORPHA:3261, occasional); autoimmune lymphoproliferative syndrome type 1 (OMIM:601859)
- PGM3 (phosphoglucomutase 3): PGM3-CDG (ORPHA:443811, frequent); immunodeficiency 23 (OMIM:615816, 5/6)
- IL10 (interleukin 10): rheumatoid arthritis (OMIM:180300)
- RIPK1 (receptor interacting serine/threonine kinase 1): autoinflammation with episodic fever and lymphadenopathy (OMIM:618852, 1/7)
- SLC22A4 (solute carrier family 22 member 4): rheumatoid arthritis (OMIM:180300)
- DOCK11 (dedicator of cytokinesis 11): autoinflammatory disease, multisystem, with immune dysregulation, X-linked (OMIM:301109, 3/8)
- STING1 (stimulator of interferon response cGAMP interactor 1): STING-associated vasculopathy with onset in infancy (OMIM:615934, 4/4)
- LYN (LYN proto-oncogene, Src family tyrosine kinase): autoinflammatory disease, systemic, with vasculitis (OMIM:620376, 1/1)
- CASP10 (caspase 10): Autoimmune lymphoproliferative syndrome (ORPHA:3261, occasional); autoimmune lymphoproliferative syndrome type 2A (OMIM:603909, 1/1)
- C1QB (complement C1q B chain): C1q Deficiency 2 (OMIM:620321, 2/4)
- NFKBIL1 (NFKB inhibitor like 1): rheumatoid arthritis (OMIM:180300)
- CD244 (CD244 molecule): rheumatoid arthritis (OMIM:180300)
- CIITA (class II major histocompatibility complex transactivator): rheumatoid arthritis (OMIM:180300)
- CYBC1 (cytochrome b-245 chaperone 1): granulomatous disease, chronic, autosomal recessive, 5 (OMIM:618935, 1/8)

Genes in whose patients this phenotype was looked for and not seen (2):
- HLA-B (major histocompatibility complex, class I, B): ankylosing spondylitis 1 (OMIM:106300, 0/7)
- OTULIN (OTU deubiquitinase with linear linkage specificity): autoinflammation, panniculitis, and dermatosis syndrome, autosomal dominant (OMIM:621030, 0/1)

Phenotype: Rheumatoid factor positive
The presence in the serum of an autoantibody directed against the Fc portion of IgG.
Identifier: HP:0002923
Parent terms: is a Autoimmune antibody positivity
